# mitochondrial large ribosomal subunit assembly

Organism: Saccharomyces cerevisiae S288C
Source: Gene Ontology annotations
Aspect: biological process
Evidence codes: IBA biological aspect of ancestor; IGI genetic interaction; IMP mutant phenotype

The aggregation, arrangement and bonding together of a set of components to form a mitochondrial large ribosomal subunit.

Genes annotated directly (6):
- MAM33 (Mam33p): involved in, IMP PMID:31053642
- MRH4 (ATP-dependent RNA helicase): involved in, IMP PMID:24206665; IMP PMID:31053642
- MRPL4 (mitochondrial 54S ribosomal protein uL29m MRPL4): acts upstream of or within, IGI with MAM33 PMID:31053642
- MTG1 (putative GTPase MTG1): involved in, IGI with 21S_RRNA PMID:12808030; IMP PMID:12808030; IBA
- MTG2 (putative GTPase MTG2): involved in, IMP PMID:15591131
- NCL1 (tRNA (cytosine-C5-)-methyltransferase): involved in, IBA

Identifier: GO:1902775
Synonyms: mitochondrial large ribosomal subunit formation
Parent terms: is a ribosomal large subunit assembly; part of mitochondrial ribosome assembly
